Gene set: PMC10452677__F1
Species: Homo sapiens
Database: Harmonizome dataset PFOCR Pathway Figure Associations 2024
Description: Relevance network of genes, transcription factors, small molecules, functional classes, miRNA, and biological processes that are shared between DMD and HMB (based on Pathway Studio Web Mammalian) (Pathway Figure Optical Character Recognition, )
Study: PMC10452677
Link: https://pfocr.wikipathways.org/figures/PMC10452677__F1.html
Set type: pathway
Association: protein-pathway associations extracted from figures in published literature
Measurement: association by literature curation

Genes (14):
- TNF (tumor necrosis factor)
- TGFB1 (transforming growth factor beta 1)
- MYF6 (myogenic factor 6)
- FOXO1 (forkhead box O1)
- IL10 (interleukin 10)
- IGF1 (insulin like growth factor 1)
- IFNG (interferon gamma)
- SIRT1 (sirtuin 1)
- BAX (BCL2 associated X, apoptosis regulator)
- CSF3 (colony stimulating factor 3)
- TRIM63 (tripartite motif containing 63)
- MSTN (myostatin)
- IL6 (interleukin 6)
- LEP (leptin)
